# Abnormal astrocyte morphology

Organism: Homo sapiens
Source: Human Phenotype Ontology gene annotations

An abnormality of astrocytes.

Genes with this phenotype in their diseases (1):
- AIFM1 (apoptosis inducing factor mitochondria associated 1): Leukoencephalopathy-spondyloepimetaphyseal dysplasia syndrome (ORPHA:83629, frequent)

Further genes annotated to more specific terms (46):
- MLH1 (mutL homolog 1)
- VCP (valosin containing protein)
- IDH2 (isocitrate dehydrogenase (NADP(+)) 2)
- NF2 (NF2, moesin-ezrin-radixin like (MERLIN) tumor suppressor)
- CHMP2B (charged multivesicular body protein 2B)
- NUP62 (nucleoporin 62)
- LAMA2 (laminin subunit alpha 2)
- CCM2 (CCM2 scaffold protein)
- JKAMP (JNK1/MAPK8 associated membrane protein)
- MDM2 (MDM2 proto-oncogene)
- MT-ATP6 (mitochondrially encoded ATP synthase 6)
- TSC1 (TSC complex subunit 1)
- MTOR (mechanistic target of rapamycin kinase)
- SQSTM1 (sequestosome 1)
- TP53 (tumor protein p53)
- IDH1 (isocitrate dehydrogenase (NADP(+)) 1)
- APC2 (APC regulator of Wnt signaling pathway 2)
- SLC30A10 (solute carrier family 30 member 10)
- ERCC8 (ERCC excision repair 8, CSA ubiquitin ligase complex subunit)
- ERCC6 (ERCC excision repair 6, chromatin remodeling factor)
- FGFR1 (fibroblast growth factor receptor 1)
- NSD1 (nuclear receptor binding SET domain protein 1)
- NF1 (neurofibromin 1)
- NUP54 (nucleoporin 54)
- APC (APC regulator of Wnt signaling pathway)
- MSH3 (mutS homolog 3)
- TMEM106B (transmembrane protein 106B)
- KRIT1 (KRIT1 ankyrin repeat containing)
- TREM2 (triggering receptor expressed on myeloid cells 2)
- CHEK2 (checkpoint kinase 2)
- POLG (DNA polymerase gamma, catalytic subunit)
- PSEN1 (presenilin 1)
- PRNP (prion protein (Kanno blood group))
- PMS2 (PMS1 homolog 2, mismatch repair system component)
- MAPT (microtubule associated protein tau)
- PIK3CA (phosphatidylinositol-4,5-bisphosphate 3-kinase catalytic subunit alpha)
- IFNG (interferon gamma)
- MSH6 (mutS homolog 6)
- TSC2 (TSC complex subunit 2)
- GRN (granulin precursor)
- ERBB2 (erb-b2 receptor tyrosine kinase 2)
- ADAR (adenosine deaminase RNA specific)
- PDCD10 (programmed cell death 10)
- BRCA2 (BRCA2 DNA repair associated)
- STRADA (STE20 related adaptor alpha)
- CDKN2A (cyclin dependent kinase inhibitor 2A)

Identifier: HP:0100707
Synonyms: Abnormality of the astrocytes
Parent terms: is a Abnormal glial cell morphology
Child terms with annotated genes: Astrocytosis (23); Astrocytoma (25)
